Structure: semicircular canal
Species: Danio rerio
Database: Alliance of Genome Resources curated wild-type expression
Description: Fluid-filled semicircular tubes, arranged orthogonally to each other in the inner ear. Each canal is associated with a crista that detects angular accelerations. (See Anatomical Atlas entry for semicircular canals by T. Whitfield.)
Identifier: ZFA:0000431
Synonyms: scc; semicircular canals; semicircular duct
Parent terms: is a anatomical entity; is a anatomical conduit; part of pars superior ear
Child terms with annotated genes: lateral semicircular canal (43); posterior semicircular canal (43); anterior semicircular canal (41); pillar of the semicircular canal (5)
Aspect: zebrafish anatomy

Genes expressed here (42):
- adgrg6 (adhesion G protein-coupled receptor G6): (Larval:Day 4, RNA in situ) PMID:24067352; (Hatching:Pec-fin, RNA in situ) PMID:24067352
- agr2 (anterior gradient 2): (Larval:Protruding-mouth, RNA in situ) PMID:24768923; (Larval:Protruding-mouth, RNA in situ) PMID:17175205; 1 more
- aldh1a3 (aldehyde dehydrogenase 1 family, member A3): (Larval:Protruding-mouth, RNA in situ) PMID:24067352
- arf1 (ARF GTPase 1): (Hatching:Long-pec, RNA in situ) PMID:19320994
- atp1a1a.4 (ATPase Na+/K+ transporting subunit alpha 1a, tandem duplicate 4): (Larval:Protruding-mouth, RNA in situ) PMID:24067352; (Hatching:Long-pec, RNA in situ) PMID:18430553; 1 more
- atp1a1a.5 (ATPase Na+/K+ transporting subunit alpha 1a, tandem duplicate 5): (Larval:Day 5, RNA in situ) PMID:19633174
- atp1b1a (ATPase Na+/K+ transporting subunit beta 1a): (Larval:Protruding-mouth, RNA in situ) PMID:19633174
- atp1b2b (ATPase Na+/K+ transporting subunit beta 2b): (Larval:Protruding-mouth, RNA in situ) PMID:19633174
- bmp4 (bone morphogenetic protein 4): (Hatching:Long-pec, RNA in situ) PMID:39857604
- bmp7b (bone morphogenetic protein 7b): (Larval:Day 4, RNA in situ) PMID:24067352; (Hatching:Long-pec, RNA in situ) PMID:18602348; 2 more
- cnrip1a (cannabinoid receptor interacting protein 1a): (Juvenile:Days 30-44, RNA in situ) PMID:36553541
- dacha (dachshund a): (Larval:Protruding-mouth, RNA in situ) PMID:15898063; (Larval:Protruding-mouth, RNA in situ) PMID:11850192; 2 more
- fgf17 (fibroblast growth factor 17): (Hatching:Long-pec, RNA in situ) PMID:19562753
- fgf18b (fibroblast growth factor 18b): (Hatching:Long-pec, RNA in situ) PMID:19562753
- fmnl3 (formin like 3): (Hatching:Long-pec, RNA in situ) PMID:23072729
- gsdmeb (gasdermin Eb): (Larval:Protruding-mouth, RNA in situ) PMID:14736743; (Larval:Protruding-mouth, RNA in situ) PMID:16566913; 3 more
- hapln3 (hyaluronan and proteoglycan link protein 3): (Larval:Day 4, RNA in situ) PMID:24067352; (Larval:Day 5, RNA in situ) PMID:24067352; 1 more
- hdac3 (histone deacetylase 3): (Pharyngula:High-pec, RNA in situ) PMID:26395281
- hint2 (histidine triad nucleotide binding protein 2): (Larval:Protruding-mouth, RNA in situ) PMID:19320994; (Hatching:Long-pec, RNA in situ) PMID:19320994
- hmx2 (H6 family homeobox 2): (Hatching:Long-pec, RNA in situ) PMID:20043901
- hmx3a (H6 family homeobox 3a): (Hatching:Long-pec, RNA in situ) PMID:20043901
- hmx4 (H6 family homeobox 4): (Hatching:Long-pec, RNA in situ) PMID:20043901
- kcnq1.1 (potassium voltage-gated channel subfamily Q member 1, tandem duplicate 1): (Larval:Protruding-mouth, RNA in situ) PMID:24067352; (Larval:Day 4, RNA in situ) PMID:19633174
- lepr (leptin receptor): (Larval:Protruding-mouth, RNA in situ) PMID:19941865; (Larval:Day 4, RNA in situ) PMID:19941865
- nbl1 (NBL1, DAN family BMP antagonist): (Larval:Protruding-mouth, RNA in situ) PMID:19320994; (Hatching:Long-pec, RNA in situ) PMID:19320994
- ncs1a (neuronal calcium sensor 1a): (Larval:Protruding-mouth, RNA in situ) PMID:15898063; (Larval:Protruding-mouth, RNA in situ) PMID:16566913; 6 more
- pi4kb (phosphatidylinositol 4-kinase, catalytic, beta): (Hatching:Long-pec, RNA in situ) PMID:19320994; (Larval:Protruding-mouth, RNA in situ) PMID:19320994
- pink1 (PTEN induced kinase 1): (Hatching:Long-pec, RNA in situ) PMID:19320994; (Larval:Protruding-mouth, RNA in situ) PMID:19320994
- prps1a (phosphoribosyl pyrophosphate synthetase 1A): (Larval:Day 5, RNA in situ) PMID:27425195
- prps1b (phosphoribosyl pyrophosphate synthetase 1B): (Larval:Day 5, RNA in situ) PMID:27425195
- ptges3a (prostaglandin E synthase 3a (cytosolic)): (Larval:Day 4, RNA in situ) PMID:15576635
- rsph9 (radial spoke head component 9): (Larval:Protruding-mouth, immunohistochemistry) PMID:27687975
- slc12a2 (solute carrier family 12 member 2): (Larval:Day 5, RNA in situ) PMID:24067352; (Larval:Day 6, immunohistochemistry) PMID:19633174
- slc15a2 (solute carrier family 15 member 2): (Larval:Protruding-mouth, RNA in situ) PMID:16317081; (Pharyngula:High-pec, RNA in situ) PMID:16317081; 2 more
- slc25a25a (solute carrier family 25 member 25a): (Larval:Protruding-mouth, RNA in situ) PMID:19320994; (Hatching:Long-pec, RNA in situ) PMID:19320994
- sox10 (SRY-box transcription factor 10): (Larval:Protruding-mouth, RNA in situ) PMID:24768923
- sox9b (SRY-box transcription factor 9b): (Larval:Protruding-mouth, RNA in situ) PMID:24067352
- sparc (secreted protein, acidic, cysteine-rich (osteonectin)): (Hatching:Long-pec, RNA in situ) PMID:18784957
- tecta (tectorin alpha): (Hatching:Long-pec, RNA in situ) PMID:25758224
- trpc1 (transient receptor potential cation channel, subfamily C, member 1): (Larval:Protruding-mouth, RNA in situ) PMID:19320994; (Hatching:Long-pec, RNA in situ) PMID:19320994
- ugdh (UDP-glucose 6-dehydrogenase): (Hatching:Long-pec, RNA in situ) PMID:15898063; (Larval:Protruding-mouth, RNA in situ) PMID:16566913
- wls (Wnt ligand secretion mediator): (Larval:Protruding-mouth, RNA in situ) PMID:20652957

Further genes annotated to more specific terms (43):
anos1a anos1b ap1b1 atf5a atf5b bmp2b chsy1 clrn1 ctbp2a dre-mir-182 dre-mir-183 eya4 fat1a fgf24 gfi1aa gfi1ab gja1b gjb1a gjb8 kcng4b macf1a mgat5 msx3 myo7aa ntrk2b
otog otos otos2 pcdh15a scn1bb seta setb smpx svila svilc tbx1 tmc1 tmc2a trpv4 ush1c vcana vcanb zpld1a
